# Noonan syndrome 5

Organism: Xenopus tropicalis
Source: Alliance of Genome Resources disease annotations
Evidence codes: IEA electronic annotation

A Noonan syndrome that has material basis in mutation in the RAF1 gene.

Associated genes (1):
- raf1 (Raf-1 proto-oncogene, serine/threonine kinase): implicated via orthology, IEA based on RAF1 (Hsa), Raf1 (Mmu)

Identifier: DOID:0060583
Synonyms: NS5
Parent terms: is a autosomal dominant disease; is a Noonan syndrome
